Organism: Homo sapiens
Source: Harmonizome dataset GAD Gene-Disease Associations
Set type: disease
Association: gene-disease associations curated from genetic association studies
Measurement: genetic association by data aggregation from genome-wide association and other genetic association studies

Genes (13):
- IL1R1 (interleukin 1 receptor type 1)
- IL6 (interleukin 6)
- IL4 (interleukin 4)
- TNF (tumor necrosis factor)
- IL1B (interleukin 1 beta)
- IL4R (interleukin 4 receptor)
- IFNG (interferon gamma)
- TGFB1 (transforming growth factor beta 1)
- IL1A (interleukin 1 alpha)
- IL1RN (interleukin 1 receptor antagonist)
- IL12A (interleukin 12A)
- IL2 (interleukin 2)
- IL10 (interleukin 10)

Gene set: desensitization in solid organ transplant recipients
disease cluster belonging to disease group immune (Genetic Association Database)
